Organism: Homo sapiens
Source: Harmonizome dataset HMDB Metabolites of Enzymes
Set type: metabolite
Association: protein-metabolite associations by manual literature curation
Measurement: association by literature curation

Genes (34):
- APOA1 (apolipoprotein A1)
- APOA4 (apolipoprotein A4)
- APOA5 (apolipoprotein A5)
- APOB (apolipoprotein B)
- APOC3 (apolipoprotein C3)
- APOE (apolipoprotein E)
- CD36 (CD36 molecule (CD36 blood group))
- CEL (carboxyl ester lipase)
- CES1 (carboxylesterase 1)
- CETP (cholesteryl ester transfer protein)
- CPT1A (carnitine palmitoyltransferase 1A)
- CPT1B (carnitine palmitoyltransferase 1B)
- CPT2 (carnitine palmitoyltransferase 2)
- DGAT1 (diacylglycerol O-acyltransferase 1)
- DGAT2 (diacylglycerol O-acyltransferase 2)
- LIPA (lipase A, lysosomal acid type)
- LIPC (lipase C, hepatic type)
- LIPE (lipase E, hormone sensitive type)
- LIPF (lipase F, gastric type)
- LIPG (lipase G, endothelial type)
- LPL (lipoprotein lipase)
- MGLL (monoglyceride lipase)
- MOGAT1 (monoacylglycerol O-acyltransferase 1)
- MOGAT2 (monoacylglycerol O-acyltransferase 2)
- MOGAT3 (monoacylglycerol O-acyltransferase 3)
- MTTP (microsomal triglyceride transfer protein)
- P4HB (prolyl 4-hydroxylase subunit beta)
- PLB1 (phospholipase B1)
- PNLIP (pancreatic lipase)
- PNLIPRP1 (pancreatic lipase related protein 1)
- PNLIPRP2 (pancreatic lipase related protein 2 (gene/pseudogene))
- PNPLA3 (patatin like domain 3, 1-acylglycerol-3-phosphate O-acyltransferase)
- PNPLA4 (patatin like domain 4, phospholipase and triacylglycerol lipase)
- SLC27A1 (solute carrier family 27 member 1)

Set: TG(18:1(11Z)/18:1(11Z)/24:1(15Z))
Link: http://www.hmdb.ca/metabolites/HMDB49266
